Gene set: PMC10247733-41408 2023 863 MOESM2 ESM.pdf-566-ZIM3 ZIM3
Species: Homo sapiens
Database: Enrichr library Rummagene transcription factors
Study: PMC10247733
Set type: gene sets mined from supplementary tables of open-access papers
Resource: https://rummagene.com/

Genes (47):
TMEM35B ZBTB35 ZKSCAN1 ZKSCAN2 ZKSCAN3 ZKSCAN4 ZKSCAN5 ZKSCAN7 ZKSCAN8 ZMAT1 ZMAT2 ZMAT3 ZMAT4 ZMAT5 ZMIZ1 ZMIZ2 ZMPSTE24 ZMYM1 ZMYM2 ZMYM3 ZMYM4 ZMYM5 ZMYM6 ZMYND10 ZMYND11
ZMYND12 ZMYND15 ZMYND19 ZMYND8 ZNF107 ZNF117 ZNF12 ZNF208 ZNF490 ZNF595 ZNF670 ZNF708 ZNF716 ZNF718 ZNF726 ZNF728 ZNF729 ZNF732 ZNF852 ZNF90 ZNF91 ZNF99
